Organism: Homo sapiens
Source: Enrichr library DisGeNET
Set type: genes associated with a disease
Resource: https://www.disgenet.org

Genes (327):
MARCHF5, ABCB1, ABCB11, ABCB4, ABCC2, ABCC8, ABCG2, ABL1, ACE, ACOT8, ACSF3, ADA, ADAM17, ADRM1, AFA, AGA, AIM2, AIRE, AK2, AKR1D1, AKT1, ALAD, ALG3, ANKS1B, ANTXR2,
AP1S1, APOE, ARX, ATP8B1, AVP, AZI2, BDNF, BLM, BLNK, BRAF, BTD, BTK, CA5A, CASR, CAV1, CAV2, CD14, CD19, CD3D, CD40LG, CD55, CD79A, CD79B, CDA, CDC42,
CDKN1A, CDKN1B, CDKN2B, CDKN2C, CDT1, CEACAM5, CES1, CES2, CFH, CFTR, CHN1, CHPT1, CLCN5, CLDN2, CPB1, CPB2, CPE, CPOX, CPP, CPT1A, CR2, CSF3, CTLA4, CTSB, CXCL8,
CYLC2, CYLD, CYP11B2, CYP1A2, CYP27A1, CYP2A6, CYP2B6, CYP2D6, CYP3A4, CYP7B1, DCLRE1C, DDC, DES, DGAT1, DHDDS, DHFR, DNMT3B, DPYD, EGFR, ELP1, EPCAM, ERBB2, ERVK-11, ERVK-19, F12,
F2RL1, FAAH, FAP, FBXW10, FBXW10B, FGF19, FGFR4, FOXP3, GALT, GAST, GCG, GDE1, GLA, GLB1, GNAS, GNS, GPNMB, GPT, GSTT1, GUCY2C, HADH, HGSNAT, HLA-B, HMBS, HMGCS2,
HNF1A, HNF4A, HSD3B7, HTR3A, HTR3E, ICOS, IDS, IFNA2, IGHM, IGLL1, IKZF1, IL10, IL11, IL17D, IL1A, IL1B, IL1RN, IL22, IL33R, IL4, IL6, IL7R, INS, JAK3, JPT1,
KCNJ1, KCNJ11, KCNQ5, KIT, KLB, KLHL1, KLK4, KRT8, LCK, LCT, LEPR, LGALS3, LIPA, LRRC8A, LTF, LYZ, MAP3K7, MBL2, MCM6, MEFV, MEN1, MFT2, MIR29A, MIR510, MLYCD,
MME, MPI, MPO, MPV17, MT-ATP6, MTHFR, MVK, MYO5B, NAA25, NAGLU, NAP1L1, NAPSA, NBN, NCF4, NCKAP1, NEUROG3, NHERF1, NHERF2, NHERF4, NHS, NME1, NOS2, NPR3, NR1I2, NR2C2,
NR3C2, NR4A3, NRAS, NXPH1, ODC1, OPLAH, OPRM1, OR2AG1, OXA1L, PCSK1, PER2, PHKB, PIGR, PIGT, PIK3R1, PMM2, POLA1, POLG, PPP1R2C, PRM3, PRNP, PRSS57, PTGS2, PTPRC, PYY,
RAG1, RAG2, RAPGEF3, RECQL4, RET, RFX6, RNF2, RRM2B, S100A10, SAA1, SAA@, SAR1B, SARS1, SAT1, SCN11A, SCN5A, SCN9A, SCNN1A, SCNN1B, SCNN1G, SCT, SDCBP2, SERPINB2, SERPINE1, SERPING1,
SETD1A, SGSH, SH2D3C, SI, SKIC2, SKIC3, SLC10A2, SLC12A1, SLC12A3, SLC17A5, SLC19A2, SLC26A2, SLC26A3, SLC26A4, SLC35A2, SLC39A4, SLC45A2, SLC46A1, SLC52A1, SLC6A4, SLC7A7, SLC9A1, SLC9A3, SLC9A8, SPI1,
SPINT2, ST2, ST8SIA2, STAT1, STAT3, STX1A, STX2, STX3, SUGCT, SULT2A1, SYCE1L, TAB3, TAC1, TBCA, TCF3, TCN2, TDH, THBS1, TJP1, TLR3, TLR8, TMPRSS15, TNF, TNFRSF11B, TNFRSF13B,
TNFRSF13C, TNFRSF1A, TNMD, TOP2A, TPH1, TPH2, TREH, TRH, TRMO, TSHR, TTR, TYMP, TYMS, UCP1, UCP2, UGT1A, UGT1A1, UGT1A7, UGT1A8, UGT1A9, UGT2B7, UMPS, USE1, VEGFA, XRCC1,
ZAP70, ZIC3

Gene list: Diarrhea
